Organism: Homo sapiens
Source: Enrichr library HuBMAP ASCTplusB augmented 2022
Set type: marker genes of a cell type
Resource: https://hubmapconsortium.github.io/ccf-asct-reporter/

Genes (107):
ACKR1, ACOX2, ADAMTS5, ADGRF5, ADGRL4, AGTR1, APOE, BCAR1, C3, C7, CACNA2D1, CCL2, CCL21, CCM2L, CLEC14A, CNTN3, COL21A1, COL4A1, COL4A2, CPE, CPZ, CRYAB, CXCL11, CXCL12, CYP26B1,
CYP4X1, DCN, DOK5, DPT, EDNRA, EFEMP1, EFS, EYA4, F10, FABP4, FAM13C, FATE1, FBXL7, FERMT1, FIBIN, FOXS1, GAS1, GLRB, GPRC5B, HSPB6, HSPB8, HTRA1, IGFBP3, IL20RA, KDR,
KITLG, KRT19, LPAR1, LUM, LURAP1L, MFAP4, MMP2, MPDZ, MXRA5, NES, NPY1R, NTF3, NTN4, PABPC5, PCDH18, PDZRN3, PGAP4, PLAAT1, PLPPR4, PMP22, POSTN, PPP1R3C, PRKG1, PTGDS, PTGFR,
PTN, RAB3IL1, RAMP3, RASSF10, RBP5, REM1, RND3, RSPO3, SCARA3, SDC2, SELE, SERPINB7, SFRP1, SLIT2, SMOC2, SNCG, SOD3, SOX17, SPARCL1, SRPX, SRPX2, TBX18, TCEAL7, TCIM, TEK,
TENM2, TM4SF1, TMEM100, TMEM47, TMEM54, TPBG, TWIST2

Set: Thymic Capsular fibroblast - Thoracic Thymus
